GOBP_RESPONSE_TO_CORTICOTROPIN_RELEASING_HORMONE
Homo sapiens, MSigDB 2026.2.Hs, GO biological process

response to corticotropin-releasing hormone

Exact source: GO:0043435

Members (6):
- CARTPT (CART prepropeptide)
- CRHR1 (corticotropin releasing hormone receptor 1)
- CRHR2 (corticotropin releasing hormone receptor 2)
- NR4A1 (nuclear receptor subfamily 4 group A member 1)
- NR4A2 (nuclear receptor subfamily 4 group A member 2)
- NR4A3 (nuclear receptor subfamily 4 group A member 3)
